kle-2 (Condensin-2 complex subunit kle-2)
Caenorhabditis elegans, TransmiR v3, ChIP-seq

Level 1: binding at a predicted promoter (55):
cel-mir-78, cel-mir-249, cel-mir-1830, cel-mir-8186-1, cel-mir-87, cel-mir-8209, cel-mir-72, cel-mir-8197, cel-mir-259, cel-mir-34, cel-mir-354, cel-mir-1820, cel-mir-1828, cel-mir-5595, cel-mir-246, cel-mir-58a, cel-mir-8205, cel-mir-8212, cel-mir-1832a, cel-mir-8206, cel-mir-5549, cel-lin-4, cel-mir-4933, cel-mir-2216, cel-mir-82,
cel-mir-60, cel-mir-4813, cel-mir-58c, cel-mir-253, cel-mir-243, cel-mir-5545, cel-mir-4927, cel-mir-4920, cel-mir-51, cel-mir-50, cel-mir-2207, cel-mir-48, cel-mir-4932, cel-mir-5593-2, cel-mir-239a, cel-mir-1824, cel-mir-58b, cel-mir-4930, cel-mir-4938, cel-mir-4936, cel-mir-52, cel-mir-2217b-2, cel-mir-356a, cel-mir-8192, cel-mir-84,
cel-mir-4935, cel-mir-8200, cel-mir-231, cel-mir-2953, cel-mir-8190

Level 2: binding at a promoter supported by high-throughput data (23):
- cel-let-7
- cel-mir-2213
- cel-mir-2215
- cel-mir-229
- cel-mir-241
- cel-mir-250
- cel-mir-35
- cel-mir-36
- cel-mir-37
- cel-mir-38
- cel-mir-39
- cel-mir-392
- cel-mir-40
- cel-mir-41
- cel-mir-4934
- cel-mir-54
- cel-mir-55
- cel-mir-56
- cel-mir-61
- cel-mir-64
- cel-mir-65
- cel-mir-66
- cel-mir-8186-2
